# Regulation of Cell Cycle Checkpoint (GO:1901976)

Organism: Homo sapiens
Source: Enrichr library GO Biological Process 2026
Set type: genes annotated to a Gene Ontology biological process
Resource: http://www.geneontology.org/

Genes (16):
- BABAM2 (BRISC and BRCA1 A complex member 2)
- BARD1 (BRCA1 associated RING domain 1)
- BRCA1 (BRCA1 DNA repair associated)
- BRCA2 (BRCA2 DNA repair associated)
- BRCC3 (BRCA1/BRCA2-containing complex subunit 3)
- CRY1 (cryptochrome circadian regulator 1)
- CUL1 (cullin 1)
- ETAA1 (ETAA1 activator of ATR kinase)
- FBXO4 (F-box protein 4)
- FEM1B (fem-1 homolog B)
- RAD51 (RAD51 recombinase)
- RBX1 (ring-box 1)
- RFWD3 (ring finger and WD repeat domain 3)
- RPA2 (replication protein A2)
- SKP1 (S-phase kinase associated protein 1)
- WDR76 (WD repeat domain 76)
